microRNA set: DCAKD
Species: Homo sapiens
Database: miEAA, miRTarBase mature

microRNAs (34):
hsa-miR-149-3p hsa-miR-644a hsa-miR-6785-5p hsa-miR-3688-3p hsa-miR-6846-5p hsa-miR-4802-3p hsa-miR-3911 hsa-miR-6796-5p hsa-miR-218-5p hsa-miR-133a-3p hsa-miR-491-5p hsa-miR-6825-5p hsa-miR-574-5p hsa-miR-4472 hsa-miR-335-5p hsa-miR-1-3p hsa-miR-6742-5p hsa-miR-133b hsa-miR-3150a-3p hsa-miR-1343-5p hsa-miR-147a hsa-miR-939-5p hsa-miR-6883-5p hsa-miR-3151-5p hsa-miR-4261
hsa-miR-6763-5p hsa-miR-6805-5p hsa-miR-6848-5p hsa-miR-3175 hsa-miR-6867-5p hsa-miR-4728-5p hsa-miR-4656 hsa-miR-185-3p hsa-miR-4447
